ubiquitin-dependent glycoprotein ERAD pathway
Dictyostelium discoideum, Gene Ontology annotations

An ERAD pathway whereby endoplasmic reticulum (ER)-resident glycoproteins are targeted for degradation. Includes differential processing of the glycoprotein sugar chains, retrotranslocation to the cytosol and degradation by the ubiquitin-proteasome pathway. A glycoprotein is a compound in which a carbohydrate component is covalently bound to a protein component.

Identifier: GO:0097466
Synonyms: ER-associated glycoprotein degradation; glycoprotein ERAD; gpERAD
Parent terms: is a glycoprotein catabolic process; is a ERAD pathway; is a response to glycoprotein
Aspect: biological process
Evidence codes: IBA biological aspect of ancestor

Genes annotated directly (1):
- DDB_G0277051 (glycoside hydrolase family 47 protein): involved in, IBA
